Organism: Aspergillus nidulans FGSC A4
Source: Gene Ontology annotations
Aspect: molecular function
Evidence codes: IBA biological aspect of ancestor

Genes annotated directly (1):
- ANIA_04736 (DNA-(apurinic or apyrimidinic site) lyase APN2): enables, IBA

GO term: double-stranded DNA 3'-5' DNA exonuclease activity
Catalysis of the sequential cleavage of mononucleotides from a free 3' terminus of a double-stranded DNA molecule.
Identifier: GO:0008311
Synonyms: double-stranded DNA 3'-5' exodeoxyribonuclease activity
Parent terms: is a 3'-5'-DNA exonuclease activity; is a double-stranded DNA exodeoxyribonuclease activity
